Gene set: GOBP_REGULATION_OF_ACUTE_INFLAMMATORY_RESPONSE
Species: Homo sapiens
Database: MSigDB 2026.2.Hs, GO biological process
Description: regulation of acute inflammatory response
Exact source: GO:0002673

Members (44):
- PARK7 (Parkinsonism associated deglycase)
- GSTP1 (glutathione S-transferase pi 1)
- CREB3L3 (cAMP responsive element binding protein 3 like 3)
- BTK (Bruton tyrosine kinase)
- OSM (oncostatin M)
- ADORA1 (adenosine A1 receptor)
- IL1B (interleukin 1 beta)
- TNF (tumor necrosis factor)
- MIR302E (microRNA 302e)
- TNFRSF11A (TNF receptor superfamily member 11a)
- PTGER3 (prostaglandin E receptor 3)
- FUT7 (fucosyltransferase 7)
- ADAM8 (ADAM metallopeptidase domain 8)
- MIR92A1 (microRNA 92a-1)
- HLA-E (major histocompatibility complex, class I, E)
- PTGS2 (prostaglandin-endoperoxide synthase 2)
- LRP1 (LDL receptor related protein 1)
- DNASE1L3 (deoxyribonuclease 1L3)
- PTGES (prostaglandin E synthase)
- F12 (coagulation factor XII)
- FFAR2 (free fatty acid receptor 2)
- NPY5R (neuropeptide Y receptor Y5)
- APCS (amyloid P component, serum)
- DNASE1 (deoxyribonuclease 1)
- IL6 (interleukin 6)
- NPY (neuropeptide Y)
- EDNRB (endothelin receptor type B)
- NLRP3 (NLR family pyrin domain containing 3)
- TNFSF11 (TNF superfamily member 11)
- SELENOS (selenoprotein S)
- TAC1 (tachykinin precursor 1)
- C2CD4A (C2 calcium dependent domain containing 4A)
- C2CD4B (C2 calcium dependent domain containing 4B)
- PLA2G2D (phospholipase A2 group IID)
- HPSE (heparanase)
- INS (insulin)
- ZP3 (zona pellucida glycoprotein 3)
- KLKB1 (kallikrein B1)
- IL6ST (interleukin 6 cytokine family signal transducer)
- PRNP (prion protein (Kanno blood group))
- OSMR (oncostatin M receptor)
- FFAR3 (free fatty acid receptor 3)
- FCGR2B (Fc gamma receptor IIb)
- CCR7 (C-C motif chemokine receptor 7)
